Organism: Mus musculus
Source: CellMarker 2.0
Tissue: Lung
Condition: Lung Adenocarcinoma

Marker genes (2):
- Foxj1 (forkhead box J1): experiment (PMID 32891189)
- Cd24a (CD24a antigen): experiment (PMID 32891189)

Cell type: Ciliated cell, Lung, Lung Adenocarcinoma
Cell Ontology: CL:0000064
Papers: Organoids Model Transcriptional Hallmarks of Oncogenic KRAS Activation in Lung Epithelial Progenitor Cells. Cell stem cell 2020 (PMID 32891189)
